mesothoracic tarsal bristle longitudinal row 4
Drosophila melanogaster, FlyBase phenotype annotations (phenotypic class, or the anatomical structure affected)

Longitudinal bracted bristle row of the adult tarsi of the mesothoracic leg. It is anterior to row 3.5, in a posteriodorsal-dorso position.

Identifier: FBbt:00004400
Parent terms: is a mesothoracic tarsal bristle longitudinal row

Genes whose perturbation gives this phenotype (3):
- hh (hedgehog): hh<bar3> PMID:8482414
- sgg (shaggy): sgg<M11> PMID:7768188
- fu (fused): fu<1> PMID:8482414
